# positive regulation of stem cell differentiation

Organism: Sus scrofa
Source: Gene Ontology annotations
Aspect: biological process
Evidence codes: IEA electronic annotation; ISS sequence or structural similarity

Any process that activates or increases the frequency, rate or extent of stem cell differentiation.

Genes annotated directly (1):
- PTN (pleiotrophin): involved in, ISS; IEA

Genes annotated directly: involved in, IEA (4):
- HOXB4 (homeobox B4)
- SIRT6 (sirtuin 6)
- SP7 (Sp7 transcription factor)
- TCF15 (transcription factor 15)

Further genes annotated to more specific terms (7):
FOXC1, NR6A1, SOX5, SOX6, SOX9, TBX5, TGFB2

Identifier: GO:2000738
Parent terms: is a positive regulation of cell differentiation; is a regulation of stem cell differentiation
Regulates: positively regulates stem cell differentiation
Child terms with annotated genes: positive regulation of cardioblast differentiation (2); positive regulation of hematopoietic stem cell differentiation (1); positive regulation of mesenchymal stem cell differentiation (4)
